Organism: Candida tropicalis MYA-3404
Source: Gene Ontology annotations
Aspect: molecular function
Evidence codes: IEA electronic annotation

Genes annotated directly: enables, IEA (33):
- AIP2 (D-lactate dehydrogenase)
- ALO1 (D-arabinono-1,4-lactone oxidase)
- COQ6 (putative N,N-dimethylaniline monooxygenase)
- CTRG_00508 (uncharacterized protein)
- CTRG_01391 (tRNA dihydrouridine synthase)
- CTRG_01809 (uncharacterized protein)
- CTRG_02079 (tRNA dihydrouridine synthase)
- CTRG_02278 (uncharacterized protein)
- CTRG_02446 (uncharacterized protein)
- CTRG_03062 (uncharacterized protein)
- CTRG_03063 (GMC family oxidoreductase)
- CTRG_03724 (uncharacterized protein)
- CTRG_04364 (uncharacterized protein)
- CTRG_04420 (N,N-dimethylaniline monooxygenase)
- CTRG_05958 (uncharacterized protein)
- DLD1 (Dld1p)
- DUS4 (tRNA dihydrouridine synthase)
- ERG1 (squalene monooxygenase)
- ERO1 (ER oxidoreductin)
- GLR1 (glutathione-disulfide reductase)
- GLT1 (glutamate synthase (NADH))
- ILV2 (acetolactate synthase catalytic subunit)
- LPD1 (dihydrolipoyl dehydrogenase)
- MTO1 (tRNA modification protein)
- NDE1 (NADH-ubiquinone reductase (H(+)-translocating))
- POX1 (Pox1p)
- POX1-3 (acyl-CoA oxidase)
- PXP2 (Pxp2p)
- SDH1 (succinate dehydrogenase flavoprotein subunit)
- SDH12 (Sdh12p)
- SMM1 (Smm1p)
- TRR1 (thioredoxin-disulfide reductase)
- YMX6 (Ymx6p)

GO term: flavin adenine dinucleotide binding
Binding to FAD, flavin-adenine dinucleotide, the coenzyme or the prosthetic group of various flavoprotein oxidoreductase enzymes, in either the oxidized form, FAD, or the reduced form, FADH2.
Identifier: GO:0050660
Synonyms: FAD or FADH2 binding; flavine-adenine dinucleotide binding
Parent terms: is a nucleotide binding; is a anion binding
